# nhr-12 (Nuclear hormone receptor family member nhr-12;Nuclear receptor)

Organism: Caenorhabditis elegans
Source: TFLink, small- and large-scale evidence

Targets (100):
- acdh-7 (Medium-chain specific acyl-CoA dehydrogenase, mitochondrial)
- agt-2 (AlkylGuanine DNA alkylTransferase)
- alg-5 (Protein argonaute-2)
- atad-3 (ATPase family AAA domain-containing protein 3)
- atx-2 (Ataxin-2 homolog;Sm domain-containing protein)
- cct-1 (T-complex protein 1 subunit alpha)
- cct-8 (CCT-theta;T-complex protein 1 subunit theta)
- cdc-48.1 (Transitional endoplasmic reticulum ATPase homolog 1)
- cdk-9 (putative cyclin-dependent kinase 9)
- clec-53 (C-type lectin domain-containing protein)
- cnk-1 (Connector enhancer of kinase suppressor of ras)
- cox-5A (Cytochrome c oxidase subunit 5A, mitochondrial)
- cox-5B (COX5B-domain-containing protein)
- cpf-2 (RRM domain-containing protein)
- ctc-3
- cyc-2.1 (Cytochrome c 2.1)
- dad-1 (Dolichyl-diphosphooligosaccharide--protein glycosyltransferase subunit dad-1)
- dhs-8 (SDR family NAD(P)-dependent oxidoreductase)
- dif-1 (Protein dif-1)
- dnj-29 (J domain-containing protein)
- dvc-1 (DNA-dependent metalloprotease dvc-1)
- ears-2 (Nondiscriminating glutamyl-tRNA synthetase EARS2, mitochondrial)
- egg-5 (Inactive protein-tyrosine phosphatase egg-5)
- eif-3.C (Eukaryotic translation initiation factor 3 subunit C)
- ekl-4 (DNA methyltransferase 1-associated protein 1)
- fbxb-58 (F-box associated domain-containing protein)
- fbxc-36 (FBA_2 domain-containing protein)
- fbxc-44 (F-box domain-containing protein)
- fld-1 (TLC domain-containing protein fld-1)
- gei-6 (GEX Interacting protein)
- gpap-1 (Putative inositol monophosphatase 3)
- haf-6 (ABC transporter ATP-binding protein;Mitochondrial potassium channel ATP-binding subunit)
- his-1 (Histone H4)
- his-3 (Histone H2A)
- his-4 (Histone H2B 2)
- hpr-17 (uncharacterized protein)
- hsp-60 (Chaperonin homolog Hsp-60, mitochondrial;Heat shock protein 60)
- hsp-90 (Heat shock protein 90)
- hsr-9 (Protein hsr-9)
- hxk-2 (Phosphotransferase)
- idhg-1 (Isocitrate dehydrogenase)
- ifet-1 (Translational repressor ifet-1)
- iff-2 (Eukaryotic translation initiation factor 5A-2)
- ile-2 (L-type lectin-like domain-containing protein)
- ima-1 (Importin subunit alpha-1)
- ins-39 (INSulin related)
- ints-4 (Integrator complex subunit 4/Protein SIEL C-terminal Ig-like domain-containing protein)
- krr-1 (KRR1 small subunit processome component)
- larp-1 (La-related protein 1)
- lin-54 (CRC domain-containing protein;Protein lin-54)
- mex-1 (C3H1-type domain-containing protein)
- mig-22 (Chondroitin sulfate synthase mig-22)
- mig-5 (Segment polarity protein dishevelled homolog mig-5)
- mlcd-1 (Malonyl-CoA decarboxylase, mitochondrial)
- mog-4 (putative pre-mRNA-splicing factor ATP-dependent RNA helicase mog-4)
- mtcu-2 (Protein MTO1 homolog, mitochondrial)
- mtss-1 (Single-stranded DNA-binding protein, mitochondrial)
- nhl-2 (B box-type domain-containing protein)
- nhr-256 (NR LBD domain-containing protein)
- npp-8 (Nucleoporin Nup133/Nup155-like C-terminal domain-containing protein;Nucleoporin Nup133/Nup155-like N-terminal domain-containing protein;Nucleoporin_N domain-containing protein)
- nrde-2 (Nuclear exosome regulator NRDE2)
- nspc-17 (Nematode Specific Peptide family, group C)
- ntl-11 (CCR4-NOT transcription complex subunit 11;uncharacterized protein)
- pie-1 (Pharynx and intestine in excess protein 1)
- plin-1 (Perilipin-1 homolog)
- plrg-1 (Pleiotropic regulator 1)
- puf-9 (PUM-HD domain-containing protein)
- rab-7 (Ras-related protein Rab-7a)
- rnf-121 (E3 ubiquitin ligase rnf-121)
- rpl-12 (Large ribosomal subunit protein uL11)
- rpl-15 (Large ribosomal subunit protein eL15)
- rpl-18A (Large ribosomal subunit protein eL20)
- rpl-3 (Large ribosomal subunit protein uL3)
- rpl-35 (Large ribosomal subunit protein uL29)
- rpl-7A (Large ribosomal subunit protein eL8)
- rps-12 (Small ribosomal subunit protein eS12)
- rps-15 (Small ribosomal subunit protein uS19)
- rps-19 (Small ribosomal subunit protein eS19)
- rps-20 (Small ribosomal subunit protein uS10)
- rps-28 (Small ribosomal subunit protein eS28)
- rps-3A (Small ribosomal subunit protein eS1)
- rsr-1 (PWI domain-containing protein)
- scc-2 (Nipped-B-like protein scc-2)
- sec-61.B (Protein transport protein Sec61 subunit beta)
- sec-61.G (Protein transport protein Sec61 subunit gamma)
- set-21 (SET domain-containing protein)
- ska-3 (Spindle and Kinetochore-Associated protein homolog)
- smg-2 (Regulator of nonsense transcripts 1)
- spe-48 (UBA domain-containing protein)
- sre-1 (Serpentine receptor class epsilon-1)
- sri-5 (Serpentine Receptor, class H;Serpentine Receptor, class T)
- tag-340 (START domain-containing protein)
- tasp-1 (TASPase homolog)
- trap-2 (Translocon-associated protein subunit beta)
- trap-3 (Translocon-associated protein subunit gamma)
- tre-1 (Trehalase)
- uba-5 (Ubiquitin-like modifier-activating enzyme 5)
- vig-1 (Hyaluronan/mRNA-binding protein domain-containing protein)
- wip-1 (WH2 domain-containing protein)
- wwp-1 (E3 ubiquitin-protein ligase wwp-1)
